response to dietary excess
Rattus norvegicus, Gene Ontology annotations

The physiological process in which dietary excess is sensed by the central nervous system, resulting in a reduction in food intake and increased energy expenditure.

Identifier: GO:0002021
Parent terms: is a response to nutrient levels; is a energy homeostasis
Child terms with annotated genes: reduction of food intake in response to dietary excess (11); diet induced thermogenesis (17)
Aspect: biological process
Evidence codes: IEA electronic annotation; IEP expression pattern; IMP mutant phenotype; ISO sequence orthology

Genes annotated directly (6):
- Hsp90aa1 (heat shock protein 90 alpha family class A member 1): involved in, IEP PMID:26745660
- Lep (leptin): acts upstream of or within, ISO | involved in, IMP PMID:19726711; IEA
- Rasal2 (RAS protein activator like 2): involved in, IEA; ISO
- Sgip1 (SH3GL interacting endocytic adaptor 1): involved in, IMP PMID:15919751
- Stk39 (serine threonine kinase 39): involved in, IEA; ISO
- Wnk4 (WNK lysine deficient protein kinase 4): involved in, IEA; ISO

Genes annotated directly: involved in, ISO (5):
Cntn2 Pnpla3 Cntnap2 Mapk14 Enpp1

Genes annotated directly: acts upstream of or within, ISO (15):
Gpr180, Acvr1c, Tbl1xr1, Prlh, Gdf3, Lipa, Pparg, Rmi1, Slc25a25, Ppargc1a, Apoe, Pcsk1n, Vgf, Clic5, Cfh

Further genes annotated to more specific terms (23):
- Mc4r (melanocortin 4 receptor)
- Ucp1 (uncoupling protein 1)
- Cckar (cholecystokinin A receptor)
- Adrb2 (adrenoceptor beta 2)
- Guca2b (guanylate cyclase activator 2B)
- Trpv1 (transient receptor potential cation channel, subfamily V, member 1)
- Oxct2a (3-oxoacid CoA transferase 2A)
- Gfral (GDNF family receptor alpha like)
- Col6a1 (collagen type VI alpha 1 chain)
- Trpv4 (transient receptor potential cation channel, subfamily V, member 4)
- Oma1 (OMA1 zinc metallopeptidase)
- Adrb3 (adrenoceptor beta 3)
- Appl2 (adaptor protein, phosphotyrosine interacting with PH domain and leucine zipper 2)
- Fabp1 (fatty acid binding protein 1)
- Sorl1 (sortilin related receptor 1)
- Nmur2 (neuromedin U receptor 2)
- Adrb1 (adrenoceptor beta 1)
- Sct (secretin)
- Bmp8a (bone morphogenetic protein 8a)
- Gpr39 (G protein-coupled receptor 39)
- Gdf15 (growth differentiation factor 15)
- Sctr (secretin receptor)
- C1qtnf4 (C1q and TNF related 4)
